# ARGFX (arginine-fifty homeobox)

Organism: Homo sapiens
Source: ChEA3 tissue library, colon
Content: genes co-expressed with the factor in samples of this tissue

Co-expressed genes (300):
PPIAP27 DYNLT3P1 HNRNPA1P18 DRD5P1 DRD5P2 IGKV3-31 RPL35AP32 RP11-798G7.4 SLC25A6P3 RP11-500M8.6 RSL24D1P2 RPS12P2 IGHV3-50 HNRNPA1P72 AC138645.1 MRPS21P3 RP11-336N8.4 RP11-69I13.1 AC090453.1 DNAJA1P4 RAD1P1 PTTG3P BAK1P2 TXNP2 RP5-836E8.1
LL22NC03-30E12.11 RP11-693J15.3 CTD-2509G16.1 HMGB1P12 NOP56P2 RP11-995C19.2 RP3-452M16.1 PSMA2P3 RP11-159H10.4 EIF1P7 THAP12P6 BCRP5 RP11-382H24.2 RP11-508N12.3 RP11-326E7.1 RPL5P28 RPL5P31 CALM1P1 CTB-50L17.2 RPS24P7 CTC-422A18.2 RP11-185N2.1 AKR1B1P1 RP11-73B8.2 RPS4Y2
RP11-402L1.12 TRAV35 HSPE1P5 CTD-2057J6.2 RP11-57C19.6 MORF4L2P1 IGHVII-31-1 GAPDHP15 RPL21P108 CTD-2651B20.2 ATP5MC2P3 METTL8P1 RP11-62E14.2 AC012075.1 DYNLT3P2 RP11-510M2.7 AK6P1 AF196972.4 HSPD1P16 AC092106.1 HNRNPA1P53 NPM1P18 AC016292.3 RP4-592A1.2 RP11-422P24.9
PRADC1P1 CEACAMP9 PSMC1P8 RP11-14I17.1 RBBP4P3 RP11-366I13.3 RPL31P35 RP11-267D19.2 RP11-453D16.2 PTP4A1P1 TRGV7 OR7D1P RP11-560I19.2 RP11-147L13.7 RP11-267C16.2 SDHCP3 CTAGE12P AC092638.2 RP1-159M24.1 ATP5MC1P7 RPS5P3 SINHCAFP2 NPM1P48 RP11-739N20.3 IGLV3-29
RP11-388M20.7 RP11-708H21.1 HMGB1P28 HNRNPA1P73 EEF1B2P8 IGLV3-13 RPL12P13 RP11-3L10.3 CDC42P4 DNAI1 LRRC74A AC011933.2 RPL21P12 AC009518.2 CTC-448F2.3 RP4-560B9.4 OSTCP5 RBBP4P5 CTD-2138O14.1 AC004980.9 RP11-6J24.3 AC109631.1 HNRNPCP10 AC002056.3 RP11-137J7.3
RPS4XP3 RP11-33E24.3 CCNG1P1 RP1-182O16.1 RP11-1319K7.1 RP11-195E2.2 RP5-854E16.2 CTD-2248H3.1 CTD-2015B23.2 NOP56P3 CTB-47B8.5 BRCC3P1 CPNE4 RP11-641C17.3 ACTP1 FABP5P12 RP11-399N22.3 HNRNPLP2 RBMXP4 RP11-64D22.1 RP11-844G16.1 RPL32P31 CTD-2576D5.3 RPL32P34 RP11-38C17.1
AP000620.1 SYNDIG1 RPS23P7 RPS12P28 RP11-706O15.8 RPL34P34 EIF4A2P1 NDUFS5P5 CTA-440B3.1 RPL23AP20 ZNF322P1 DOCK11P1 AC017083.2 EIF2S2P2 RPL7P31 HSPE1P18 RP1-102E24.1 RPS10P2 EIF4A2P5 PRELID3BP10 AP000281.1 RP3-468K18.6 BIN2P1 AC013470.6 IGKV3D-31
RP11-452G18.1 PPIAP14 ZNF615 RPS11P6 PPIAP30 RPSAP28 ARPC3P2 CYP51A1P1 RP11-297B17.2 IGKV1-32 ARPC3P1 PSAT1P3 CTC-436K13.4 DNAJC8P1 RPL21P42 RPL21P106 TRAV8-3 KIR2DS4 RBMS2P1 RP11-630D6.1 FDPSP1 WFDC3 CTD-2410N18.1 AURKC SERPINA2
RPL35P1 HNRNPA1P44 NOP56P1 SGCG TRIM60P14 NPAP1P3 UBE2D3P2 RP11-366M4.11 RP11-680H20.1 PHB1P20 RP1-181J22.1 AC009263.2 FAM30B RP11-403B2.10 MRPL30P1 RBM17P4 ZNF90P1 RPL15P1 HNRNPA1P30 RPS27P23 AP000654.5 NANOGNB KRT18P22 KBTBD12 CABP1
AL022237.3 RP11-64K12.1 RP11-570G20.1 RP11-452K12.6 NPM1P6 HMGB1P21 AC093142.2 TRIM68 ATP5F1BP1 ADH5P2 HINT1P1 RPL5P33 RP11-568G20.2 RPL21P103 CTD-2060C23.1 RP11-114G11.3 RP11-555K12.2 TEDDM1 RP11-77O7.1 RPL7P48 NLRP2B RPS4XP19 PABPC1P3 RP11-336N8.3 RP11-321A17.3
AC024082.3 AC020983.5 RP11-95P9.1 RP11-244N20.7 AC007383.6 AC007365.4 RP11-568J23.1 RP3-468K18.5 TACR1 IGHV3-16 CTD-2021A8.2 EEF1E1-BLOC1S5 IGKV2-38 LCN6 RP11-360O19.5 DNAJB1P1 COX4I1P2 RPL7AP33 RPL7P25 KRT18P6 RPL34P27 ASMT PIGPP3 RPL7P43 RP11-184C23.1
RPL37P15 VDAC2P1 PPIAP32 COX7A2P2 CTA-268H5.9 PPIAP10 RP11-356M20.1 CTC-431G16.3 AC000081.2 RP11-57C19.2 PDHA2 PATE2 RPL21P110 HNRNPKP1 HMGB2P1 PPIAP7 RP11-147K6.2 AC015977.5 FABP5P1 RP11-438P9.2 RPL21P107 RPS20P2 RPL12P29 RP11-5P22.1 NBEAP1
